Disease: gout
Species: Mus musculus
Database: Alliance of Genome Resources disease annotations
Description: An arthritis that has material basis in uric acid crystal deposits located in joint.
Identifier: DOID:13189
Synonyms: articular gout; Gouts
Parent terms: is a purine-pyrimidine metabolic disorder; is a arthritis; is a Crystal Arthropathies
Child terms with annotated genes: autosomal dominant tubulointerstitial kidney disease 1 (1); HRPT-related hyperuricemia (1)
Evidence codes: IEA electronic annotation

Associated genes (14):
- A1cf (APOBEC1 complementation factor): implicated via orthology, IEA based on A1CF (Hsa)
- Abcg2 (ATP binding cassette subfamily G member 2 (Junior blood group)): implicated via orthology, IEA based on ABCG2 (Hsa)
- Abcg3 (ATP binding cassette subfamily G member 3): implicated via orthology, IEA based on ABCG2 (Hsa)
- Adrb3 (adrenergic receptor, beta 3): implicated via orthology, IEA based on ADRB3 (Hsa)
- Hp (haptoglobin): implicated via orthology, IEA based on HP (Hsa)
- Il33 (interleukin 33): marker via orthology, IEA based on IL33 (Hsa)
- Mmp2 (matrix metallopeptidase 2): marker via orthology, IEA based on MMP2 (Hsa)
- Mmp3 (matrix metallopeptidase 3): marker via orthology, IEA based on MMP3 (Hsa)
- Mmp9 (matrix metallopeptidase 9): marker via orthology, IEA based on MMP9 (Hsa)
- Prps1 (phosphoribosyl pyrophosphate synthetase 1): implicated via orthology, IEA based on PRPS1 (Hsa)
- Prps1l3 (phosphoribosyl pyrophosphate synthetase 1-like 3): implicated via orthology, IEA based on PRPS1 (Hsa)
- Slc17a3 (solute carrier family 17 (sodium phosphate), member 3): implicated via orthology, IEA based on SLC17A3 (Hsa)
- Trpa1 (transient receptor potential cation channel, subfamily A, member 1): implicated via orthology, IEA based on Trpa1 (Rno)
- Uox (urate oxidase): implicated via orthology, IEA based on uox (Dre)

Further genes annotated to more specific terms (2):
Hprt1, Umod
